Organism: Homo sapiens
Source: Orphanet rare diseases and associated genes

Associated genes (4):
- ACTA1 (actin alpha 1, skeletal muscle): disease-causing germline mutation(s)
- KLHL41 (kelch like family member 41): disease-causing germline mutation(s) (loss of function), PMID:24268659
- NEB (nebulin): disease-causing germline mutation(s)
- TPM3 (tropomyosin 3): disease-causing germline mutation(s), PMID:18382475

Disease: Intermediate nemaline myopathy
Intermediate nemaline myopathy is a type of nemaline myopathy (NM) that shows features of typical NM in neonates with a more severe progression.
Identifier: ORPHA:171433
Parent terms: is a Nemaline myopathy; is a Congenital nemaline myopathy; is a Qualitative or quantitative defects of alpha-actin; is a Qualitative or quantitative defects of nebulin; is a Qualitative or quantitative defects of tropomyosin
